# LINC02105

Organism: Homo sapiens
Source: Enrichr library lncHUB lncRNA Co-Expression
Set type: genes whose expression correlates most with the named gene across public RNA-seq samples
Resource: https://amp.pharm.mssm.edu/lnchub/

Genes (100):
- NLRP4 (NLR family pyrin domain containing 4)
- NFKBID (NFKB inhibitor delta)
- GRHPR (glyoxylate and hydroxypyruvate reductase)
- SLC25A19 (solute carrier family 25 member 19)
- ACAT2 (acetyl-CoA acetyltransferase 2)
- DTX1 (deltex E3 ubiquitin ligase 1)
- CYP17A1 (cytochrome P450 family 17 subfamily A member 1)
- LTA (lymphotoxin alpha)
- CD37 (CD37 molecule)
- MS4A1 (membrane spanning 4-domains A1)
- IL40 (interleukin 40)
- KBTBD8 (kelch repeat and BTB domain containing 8)
- WAS (WASP actin nucleation promoting factor)
- MAP4K1 (mitogen-activated protein kinase kinase kinase kinase 1)
- TNFRSF13B (TNF receptor superfamily member 13B)
- RUMY2 (RUMY family member 2)
- PRDM15 (PR/SET domain 15)
- IL10 (interleukin 10)
- CNR2 (cannabinoid receptor 2)
- ASB4 (ankyrin repeat and SOCS box containing 4)
- LSM6 (LSM6 homolog, U6 small nuclear RNA and mRNA degradation associated)
- CD180 (CD180 molecule)
- POU2F2 (POU class 2 homeobox 2)
- IL13 (interleukin 13)
- PIM2 (Pim-2 proto-oncogene, serine/threonine kinase)
- CD19 (CD19 molecule)
- CCR7 (C-C motif chemokine receptor 7)
- IFNA21 (interferon alpha 21)
- POU2AF1 (POU class 2 homeobox associating factor 1)
- MCOLN2 (mucolipin TRP cation channel 2)
- CT47B1 (cancer/testis antigen family 47 member B1)
- EML6 (EMAP like 6)
- H2AB3 (H2A.B variant histone 3)
- LIMD2 (LIM domain containing 2)
- IL21R (interleukin 21 receptor)
- HMGCR (3-hydroxy-3-methylglutaryl-CoA reductase)
- CXCR5 (C-X-C motif chemokine receptor 5)
- FUT7 (fucosyltransferase 7)
- CLECL1 (C-type lectin like 1)
- GTSF1L (gametocyte specific factor 1 like)
- NR5A1 (nuclear receptor subfamily 5 group A member 1)
- TREML2 (triggering receptor expressed on myeloid cells like 2)
- CD72 (CD72 molecule)
- TLR9 (toll like receptor 9)
- SP140 (SP140 nuclear body protein)
- HMGCS1 (3-hydroxy-3-methylglutaryl-CoA synthase 1)
- CD83 (CD83 molecule)
- VAV1 (vav guanine nucleotide exchange factor 1)
- PLA2G2D (phospholipase A2 group IID)
- LPXN (leupaxin)
- ZC3H12D (zinc finger CCCH-type containing 12D)
- SHISAL2A (shisa like 2A)
- MRPL39 (mitochondrial ribosomal protein L39)
- CORO1A (coronin 1A)
- CARMIL2 (capping protein regulator and myosin 1 linker 2)
- GTSF1 (gametocyte specific factor 1)
- H2AB2 (H2A.B variant histone 2)
- CCL22 (C-C motif chemokine ligand 22)
- RUMY4 (RUMY family member 4)
- CYP21A2 (cytochrome P450 family 21 subfamily A member 2)
- SASH3 (SAM and SH3 domain containing 3)
- REC114 (REC114 meiotic recombination protein)
- BTK (Bruton tyrosine kinase)
- CCDC69 (coiled-coil domain containing 69)
- IRF8 (interferon regulatory factor 8)
- GNGT2 (G protein subunit gamma transducin 2)
- CALHM1 (calcium homeostasis modulator 1)
- CSK (C-terminal Src kinase)
- CD80 (CD80 molecule)
- SHCBP1 (SHC binding and spindle associated 1)
- CLEC17A (C-type lectin domain containing 17A)
- ZBTB32 (zinc finger and BTB domain containing 32)
- FDX1 (ferredoxin 1)
- RAN (RAN, member RAS oncogene family)
- EBI3 (Epstein-Barr virus induced 3)
- ARHGAP25 (Rho GTPase activating protein 25)
- STARD4 (StAR related lipid transfer domain containing 4)
- RUMY3 (RUMY family member 3)
- H2AB1 (H2A.B variant histone 1)
- BATF (basic leucine zipper ATF-like transcription factor)
- SLC2A6 (solute carrier family 2 member 6)
- SCARB1 (scavenger receptor class B member 1)
- DNAJC5B (DnaJ heat shock protein family (Hsp40) member C5 beta)
- P2RX5 (purinergic receptor P2X 5)
- PAX5 (paired box 5)
- SOWAHD (sosondowah ankyrin repeat domain family member D)
- AICDA (activation induced cytidine deaminase)
- TDRD15 (tudor domain containing 15)
- NIBAN3 (niban apoptosis regulator 3)
- SIT1 (signaling threshold regulating transmembrane adaptor 1)
- TAFA4 (TAFA chemokine like family member 4)
- GCSAM (germinal center associated signaling and motility)
- RNGTT (RNA guanylyltransferase and 5'-phosphatase)
- EED (embryonic ectoderm development)
- NCF1 (neutrophil cytosolic factor 1)
- RUMY1 (regulator of UNG2 and MKLN1 interacting yippee protein 1)
- MEF2B (myocyte enhancer factor 2B)
- BLK (BLK proto-oncogene, Src family tyrosine kinase)
- CD40 (CD40 molecule)
- PSMA8 (proteasome 20S subunit alpha 8)
